Motor Cortex-subclass-microglia / Perivascular Macrophage
Homo sapiens, Enrichr library Azimuth 2023

Set type: marker genes of a cell type
Resource: https://azimuth.hubmapconsortium.org/

Genes (9):
BLNK, SLCO2B1, CSF1R, APBB1IP, FYB1, PTPRC, TBXAS1, P2RY12, CX3CR1
